Organism: Mus musculus (genes given as human orthologs)
Source: Harmonizome dataset MPO Gene-Phenotype Associations
Set type: phenotype
Association: gene-phenotype associations from phenotyping studies of knockout mice
Measurement: association by various assays depending on phenotype

Genes (22):
PECAM1, NOS3, EPHA3, PTGER4, HEY2, TFAP2B, ACE2, ABCA12, SLIT3, GYS1, DNM1L, KIFAP3, PIKFYVE, RUNX2, MORF4L1, TMEM38B, ADIPOQ, GBE1, PDLIM7, LPL, PNPLA2, ABCA3

Set: pulmonary vascular congestion
obstruction of the normal flux of blood within the blood vessel network of the lung resulting in engorgement of pulmonary vessels; frequently precedes pulmonary edema (Mammalian Phenotype Ontology, MP_0010018)
Link: http://www.informatics.jax.org/searches/Phat.cgi?id=MP:0010018
